Organism: Drosophila melanogaster
Source: Gene Ontology annotations
Aspect: cellular component
Evidence codes: IBA biological aspect of ancestor; IDA direct assay; IEA electronic annotation; IMP mutant phenotype; IPI physical interaction; NAS non-traceable author statement

Genes annotated directly (23):
- abd-A (abdominal A): part of, IPI with exd, hth PMID:28715417
- aly (always early): part of, IDA (occurs in FBbt:00004928) PMID:17403774; IPI PMID:17403774
- Bfc (Booster for Crq): part of, IPI with srp PMID:34860835
- Caf1-55 (Chromatin assembly factor 1, p55 subunit): part of, IDA (occurs in FBbt:00004928) PMID:17403774; IPI PMID:17403774; NAS PMID:28522430
- comr (cookie monster): part of, IDA (occurs in FBbt:00004928) PMID:17403774; IPI PMID:17403774
- exd (extradenticle): part of, IPI with abd-A, hth PMID:28715417
- hth (homothorax): part of, IPI with abd-A, exd PMID:28715417
- l(3)mbt (lethal (3) malignant brain tumor): part of, IPI with Lint-O PMID:35993198
- lin-52 (lin-52): part of, NAS PMID:28522430
- Lint-O (L(3)mbt interactor in ovarian somatic cells): part of, IPI with l(3)mbt PMID:35993198
- mask (multiple ankyrin repeats single KH domain): part of, IPI with sd, yki PMID:23333315; IBA
- mip120 (Myb-interacting protein 120): part of, NAS PMID:28522430
- mip130 (Myb-interacting protein 130): part of, NAS PMID:28522430
- mip40 (Myb-interacting protein 40): part of, IDA (occurs in FBbt:00004928) PMID:17403774; IPI PMID:17403774; NAS PMID:28522430
- Myb (Myb oncogene-like): part of, NAS PMID:28522430
- sd (scalloped): part of, IPI with yki, FB:FBgn0290416 PMID:23333315
- sima (similar): part of, IMP PMID:16278294; NAS PMID:16278294
- srp (serpent): part of, IPI with crq PMID:34860835
- TfIIFbeta (Transcription factor TFIIFbeta): part of, IEA
- tgo (tango): part of, IMP PMID:16278294; NAS PMID:16278294
- tomb (tombola): part of, IDA (occurs in FBbt:00004928) PMID:17403774; IPI PMID:17403774
- topi (matotopetli): part of, IDA (occurs in FBbt:00004928) PMID:17403774; IPI PMID:17403774
- yki (yorkie): part of, IPI with sd, FB:FBgn0290416 PMID:23333315

Genes annotated directly: part of, IBA (24):
ac, acj6, ase, CG11350, CG11584, CG11585, CG1368, CG2962, CG31626, CG32564, CG32603, CG34205, E2f1, E2f2, EcR, ftz-f1, l(1)sc, Max, Muc91C, nub, pdm2, pdm3, sc, vvl

Further genes annotated to more specific terms (99):
alien, arm, Bgb, Bro, can, caz, Cdk7, CG14930, CG34224, Clk, CycH, Dad, Dp, ear, Gas41, Gem2, hay, ix, Jra, kay, kto, lgs, Mad, mam, Mat1,
Med, MED1, MED10, MED11, MED14, MED15, MED16, MED17, MED18, MED19, MED20, MED21, MED22, MED23, MED24, MED25, MED26, MED27, MED28, MED30, MED31, MED4, MED6, MED7, MED8,
MED9, mia, moon, mrn, N, Nf-YA, Nf-YB, Nf-YC, nht, pan, pygo, Rbf, Rbf2, sa, Saf6, skd, Smn, Smox, Ssl1, Su(H), Taf1, Taf10, Taf10b, Taf11, Taf12,
Taf12L, Taf13, Taf2, Taf3, Taf4, Taf5, Taf6, Taf7, Taf8, Taf9, Tbp, Tfb1, Tfb4, Tfb5, TfIIA-L, TfIIA-S, TfIIA-S-2, TfIIEalpha, TfIIEbeta, TfIIFalpha, Trf, Trf2, usp, Xpd

GO term: RNA polymerase II transcription regulator complex
A transcription factor complex that acts at a regulatory region of a gene transcribed by RNA polymerase II.
Identifier: GO:0090575
Parent terms: is a transcription regulator complex; is a nuclear protein-containing complex
Child terms with annotated genes: transcription factor TFIIH core complex (6); transcription factor TFIID complex (28); transcription factor TFIIA complex (4); transcription factor TFIIE complex (2); transcription factor TFIIF complex (2); transcription factor TFIIH holo complex (10); ecdysone receptor holocomplex (3); core-binding factor complex (2); CCAAT-binding factor complex (4); SMN-Gemin2 complex (2); Rb-E2F complex (5); transcription factor AP-1 complex (2); core mediator complex (28); transcription factor TFIIK complex (2); heteromeric SMAD protein complex (4); CSL-Notch-Mastermind transcription factor complex (3); CLOCK-BMAL transcription complex (1); beta-catenin-TCF complex (4)
